# glomerulus morphogenesis

Organism: Macaca mulatta
Source: Gene Ontology annotations
Aspect: biological process
Evidence codes: ISS sequence or structural similarity

The process in which the anatomical structures of the glomerulus are generated and organized. The glomerulus is a capillary tuft surrounded by Bowman's capsule in nephrons of the vertebrate kidney.

Genes annotated directly (1):
- MTSS1 (MTSS I-BAR domain containing 1): involved in, ISS

Further genes annotated to more specific terms (5):
PDGFRA, NOTCH2, TCF21, BMP4, PDGFRB

Identifier: GO:0072102
Parent terms: is a anatomical structure morphogenesis; part of glomerulus development
Child terms with annotated genes: glomerulus vasculature morphogenesis (5); metanephric glomerulus morphogenesis (3)
